RARG (retinoic acid receptor gamma)
Homo sapiens, ChEA3 tissue library, endocrine glands

Content: genes co-expressed with the factor in samples of this tissue

Co-expressed genes (300):
ICAM5, BHLHE41, CDC25B, NAB2, THEMIS2, LTBP3, FHOD1, AGRN, ANKS6, CRTC1, MXRA8, CYBA, PHF1, VASN, DVL1, TSPAN4, PABPC1L, TACSTD2, DTX4, MNMIP1, GRB7, FAM43A, CPSF7, LCN12, SLCO1C1,
ALS2CL, RAPGEF3, BAIAP2, MSL1, C1orf116, PLCG1, MOB2, APLP2, PTK2B, MOB3C, NPC2, INHBB, DUSP6, PLXNB1, IRF7, LGALS3, UNC93B1, ARAP1, TMC6, ARHGEF17, COL8A2, PLEKHH3, DTX3, MRC2, ARHGEF2,
EML3, PDLIM4, CRIP2, RHPN1, MPZL2, ARFGAP1, ETV4, ACVR1, HDAC1, IGSF8, INF2, FHIP1B, OGFR, SMAD3, MGAT4B, CALCOCO1, NLRP1, XAB2, KLF5, SSH3, RGL3, GPR108, TPT1, TPCN1, GRINA,
FOXQ1, EPS8L1, SYNDIG1L, PRPF6, EFEMP2, MST1R, HEY2, DAPK2, PLEKHA4, PROS1, C19orf33, OSBPL7, GGT1, MAP3K11, SEMA3F, PPL, MFGE8, TMT1B, STING1, LRP5L, ERFE, S100A13, S100A1, SLC17A9, SDC4,
FYN, TNFSF13, RING1, MSN, ARAP3, ZHX2, NFKBIL1, SNX33, ST3GAL5, TSC22D1, ITGB7, WDR86, UNC5CL, SF1, RPL12, RNF146, DLG4, LENG8, ITPR3, DOCK6, ECRG4, RALY, WARS1P1, CORO1B, TMEM234,
RSPO4, CPZ, CRLF1, RNF224, UBA7, IGFN1, TMED3, RASD2, PRSS50, SPRY1, NPHP4, SLC22A31, VEGFC, EVPL, CARNS1, ABCA2, POGZ, TRPC4AP, DCST2, CYTH2, GABRB2, COL16A1, RGL2, TENT4A, CFI,
PDE5A, AXIN1, TMEM43, C15orf62, SLC22A17, RNF183, UACA, DUOXA1, SLPI, TIMP1, ANXA1, TMEM243, PTK7, TGFA, MBD6, EHBP1L1, SLC35E2B, CAMK2N1, SNX1, FAM174B, NKX2-1, ADAM15, LPAR5, AC007325.2, IRF3,
RPS4X, NAB1, FBN3, FCHSD1, SRSF5, TDRD10, HTRA1, LTBP4, VAMP1, RECQL5, SLC25A47P1, TCERG1L, ZNF740, S100A6, VSIG2, UCN, FOXP4, GJB3, ZNF217, CD81, BICD1, HYI, B3GAT1, TGFBR1, PLXNB2,
RHBDF1, EPHB6, NRBP2, SORCS2, NETO1, NOD1, RPL26, RUSF1, SPOCK2, POLDIP3, MUS81, TLE3, TMCC3, SCX, PIAS3, GGT2P, ABTB1, LAD1, FUCA1, SQOR, MACROH2A1, CCHCR1, PLXNA3, ACSL5, PATZ1,
MAP3K6, STX16, DNASE1L1, PGGHG, NID2, RAPGEFL1, DHRS3, CERS4, DUSP5, PER3, NOXA1, CNKSR1, SLC5A4, CDC42BPG, RUNX1, SAXO4, FGFRL1, UBTF, PKP4, GALE, LITAF, FBRS, LSM14B, MIB2, LMO4,
KIF22, AIP, SF3B2, SYTL1, PNPLA2, KCNN4, HNRNPUL2, PPM1M, EGFR, HDAC7, SART1, PABPN1, CRYGN, PAK1, ZNF524, CDK5RAP2, SP1, BMP1, KRT18, UNC5B, GGA3, FAM111A, HPN, C1orf115, PRKCZ,
AQP1, ORMDL3, TGIF1, SAP25, LRCH4, DAP, CCDC85B, CD151, AKAP17A, CLDN3, VWA1, DUS1L, C1QTNF5, ASAP2, CD44, DCSTAMP, PRR15, ARHGEF16, ZSCAN18, ABHD17C, SLC27A6, RP11-49C9.2, FBXO44, IGFBP6, CPSF1
